# hypotrichosis 5

Organism: Xenopus laevis
Source: Alliance of Genome Resources disease annotations
Evidence codes: IEA electronic annotation

A hypotrichosis that has material basis in a mutation on chromosome 1p21.1-q21.3.

Associated genes (2):
- eps8l3.S (EPS8-like 3 S homeolog): implicated via orthology, IEA based on EPS8L3 (Hsa)
- eps8l3.L (EPS8-like 3 L homeolog): implicated via orthology, IEA based on EPS8L3 (Hsa)

Identifier: DOID:0110702
Synonyms: EPS8L3-RELATED CONDITION; HYPT5; Marie Unna hereditary hypotrichosis 2; MUHH2
Parent terms: is a autosomal dominant disease; is a hypotrichosis
